DGCR2 (Homo sapiens): relations recorded in MSigDB transcription factor motif sets

DGCR2 has its expression controlled by MYOD1; SP1; TCF3; TFAP2A; TFAP2C; YY1.